Organism: Homo sapiens
Source: Harmonizome dataset HMDB Metabolites of Enzymes
Set type: metabolite
Association: protein-metabolite associations by manual literature curation
Measurement: association by literature curation

Genes (39):
- ANXA9 (annexin A9)
- ATP8A1 (ATPase phospholipid transporting 8A1)
- ATRX (ATRX chromatin remodeler)
- CAVIN2 (caveolae associated protein 2)
- CAVIN3 (caveolae associated protein 3)
- CPNE1 (copine 1)
- CPNE6 (copine 6)
- CXCL16 (C-X-C motif chemokine ligand 16)
- DGKA (diacylglycerol kinase alpha)
- DGKB (diacylglycerol kinase beta)
- DGKD (diacylglycerol kinase delta)
- DGKG (diacylglycerol kinase gamma)
- FNBP1 (formin binding protein 1)
- FNBP1L (formin binding protein 1 like)
- INPPL1 (inositol polyphosphate phosphatase like 1)
- JMJD6 (jumonji domain containing 6, arginine demethylase and lysine hydroxylase)
- MFGE8 (milk fat globule EGF and factor V/VIII domain containing)
- MOGAT2 (monoacylglycerol O-acyltransferase 2)
- PIK3C2A (phosphatidylinositol-4-phosphate 3-kinase catalytic subunit type 2 alpha)
- PISD (phosphatidylserine decarboxylase)
- PLA1A (phospholipase A1 member A)
- PLA2G10 (phospholipase A2 group X)
- PLCD3 (phospholipase C delta 3)
- PLSCR1 (phospholipid scramblase 1)
- PLSCR2 (phospholipid scramblase 2)
- PLSCR3 (phospholipid scramblase 3)
- PLSCR4 (phospholipid scramblase 4)
- PLSCR5 (phospholipid scramblase family member 5)
- PRKCA (protein kinase C alpha)
- PTDSS1 (phosphatidylserine synthase 1)
- PTDSS2 (phosphatidylserine synthase 2)
- SCARB1 (scavenger receptor class B member 1)
- SCIN (scinderin)
- SERINC1 (serine incorporator 1)
- SERINC4 (serine incorporator 4)
- SERINC5 (serine incorporator 5)
- SMPD3 (sphingomyelin phosphodiesterase 3)
- SMPD4 (sphingomyelin phosphodiesterase 4)
- TRIP10 (thyroid hormone receptor interactor 10)

Gene list: PS(22:6(4Z,7Z,10Z,13Z,16Z,19Z)/18:3(9Z,12Z,15Z))
Link: http://www.hmdb.ca/metabolites/HMDB12447
